Organism: Sus scrofa
Source: Gene Ontology annotations
Aspect: biological process
Evidence codes: IBA biological aspect of ancestor

Genes annotated directly (1):
- LOC100625049 (isopentenyl-diphosphate Delta-isomerase 1): involved in, IBA

Further genes annotated to more specific terms (5):
HMGCR HMGCS1 MVD MVK PMVK

GO term: isopentenyl diphosphate biosynthetic process
The chemical reactions and pathways resulting in the formation of isopentenyl diphosphate, an isomer of dimethylallyl diphosphate and the key precursor of all isoprenoids.
Identifier: GO:0009240
Synonyms: IPP biosynthesis; IPP biosynthetic process; isopentenyl diphosphate anabolism; isopentenyl diphosphate biosynthesis; isopentenyl diphosphate formation; isopentenyl diphosphate synthesis
Parent terms: is a phospholipid biosynthetic process; is a isopentenyl diphosphate metabolic process; part of isoprenoid biosynthetic process
Child terms with annotated genes: isopentenyl diphosphate biosynthetic process, mevalonate pathway (5)
